Organism: Homo sapiens
Source: Probes & Drugs

Targets (4):
- SMN1 (survival of motor neuron 1, telomeric): biochemical pActivity 4.9
- F2 (coagulation factor II, thrombin): biochemical pActivity 6.65
- TSHR (thyroid stimulating hormone receptor): biochemical pActivity 4.8
- NPSR1 (neuropeptide S receptor 1): biochemical pActivity 5.1

Compound: PD229075
